GO0048699 generation of neurons
Mus musculus, miEAA, miRWalk GO mature

microRNAs (5):
- mmu-miR-126a-3p
- mmu-miR-126a-5p
- mmu-miR-24-3p
- mmu-miR-30e-5p
- mmu-miR-362-5p
